positive regulation of lymphocyte activation
Homo sapiens, Harmonizome dataset GO Biological Process Annotations 2023

Any process that activates or increases the frequency, rate or extent of lymphocyte activation. (Gene Ontology, GO_0051251)

Link: http://amigo.geneontology.org/amigo/term/GO_0051251
Set type: biological process
Association: gene-biological process associations from curated gene annotations
Measurement: association by literature curation

Genes (48):
B2M, HLA-DRB1, TYROBP, LCK, CD47, CCL2, TICAM2, HLA-DPA1, ZNF335, SIRPG, HLA-DRB5, TNFSF4, PYCARD, TNIP2, IL12A, HLA-DQA2, HLA-DOA, IL12B, TNFSF11, NOD2, IL6, HLA-DQA1, SIRPA, HLA-DRB3, THY1,
CLEC7A, HLA-DRB4, SH3KBP1, CCR2, HLA-DOB, CYRIB, HLA-DQB2, NCKAP1L, PRKDC, HLA-DRA, IL23A, TICAM1, FGF10, GNAO1, HLA-DMB, SIRPB1, FCHO1, HLA-DMA, XRCC6, HSPD1, PRKCQ, TLR9, CCDC88B
